GO term: snRNA processing
Species: Bos taurus
Database: Gene Ontology annotations
Description: Any process involved in the conversion of a primary small nuclear RNA (snRNA) transcript into a mature snRNA molecule. The primary function of snRNAs is processing pre-messenger RNA in the nucleus. They have also been shown to aid in the regulation of transcription factors (7SK RNA) or RNA polymerase II (B2 RNA), and maintaining the telomeres.
Identifier: GO:0016180
Synonyms: snRNA maturation; snRNA production
Parent terms: is a RNA processing; is a snRNA metabolic process
Child terms with annotated genes: snRNA 3'-end processing (18); snRNA modification (4)
Aspect: biological process
Evidence codes: IBA biological aspect of ancestor; IEA electronic annotation; ISS sequence or structural similarity

Genes annotated directly (2):
- INTS11 (integrator complex subunit 11): involved in, IEA; IBA
- TUT1 (terminal uridylyl transferase 1, U6 snRNA-specific): involved in, ISS

Genes annotated directly: involved in, IEA (12):
INTS2 INTS1 INTS3 INTS12 FTO INTS9 INTS6 INTS10 INTS14 INTS7 INTS13 INTS4

Further genes annotated to more specific terms (14):
- EXOSC2 (exosome component 2)
- EXOSC9 (exosome component 9)
- INTS6L (integrator complex subunit 6 like)
- INTS8 (integrator complex subunit 8)
- EXOSC5 (exosome component 5)
- LARP7 (La ribonucleoprotein 7, transcriptional regulator)
- EXOSC4 (exosome component 4)
- TOE1 (target of EGR1, exonuclease)
- MEPCE (methylphosphate capping enzyme)
- METTL16 (methyltransferase 16, RNA N6-adenosine)
- EXOSC8 (exosome component 8)
- NHP2 (NHP2 ribonucleoprotein)
- USB1 (U6 snRNA biogenesis phosphodiesterase 1)
- EXOSC3 (exosome component 3)
